Gene set: PC(22:5(7Z,10Z,13Z,16Z,19Z)/18:3(9Z,12Z,15Z))
Species: Homo sapiens
Database: Harmonizome dataset HMDB Metabolites of Enzymes
Link: http://www.hmdb.ca/metabolites/HMDB08699
Set type: metabolite
Association: protein-metabolite associations by manual literature curation
Measurement: association by literature curation

Genes (77):
PLSCR5, SGMS2, LCAT, PLSCR1, CHPT1, PLA2G4D, PLSCR2, PLA2G2C, SCGB1A1, CEPT1, PLA2G4B, PEBP1, MOGAT2, PLCD3, PITPNA, SGMS1, PLA2G2F, PLA2G4C, LRAT, PLA2G1B, PLTP, PLA2G4A, PLD4, PEBP4, PITPNM3,
PLA2G3, ARFGAP1, PLD6, PCTP, PLD3, APOA5, ATP8B2, PCYT1B, PCYT1A, PITPNM2, PITPNB, ATP8A2, ATP8B4, PLA2G12B, ATP10B, ATP8B3, ATP11A, PLA2G2E, LYPLA1, LYPLA2, ATP8B1, ATP11C, ATP9A, LPCAT3, PLA2G5,
CLC, ATP8A1, PLA2G10, ABCB4, PLA2G12A, PLA2G6, PLA2G4F, PLA2G2D, PLD1, PNPLA6, PLSCR3, PLSCR4, PLA2G4E, PITPNM1, LPCAT2, PLA2G2A, PTDSS1, ATP10A, BDH1, LPCAT1, PEMT, ATP11B, PLB1, ATP10D, CHKA,
PLD2, PLA2G15
